Organism: Homo sapiens
Source: Harmonizome dataset LINCS KinomeScan Kinase Inhibitor Targets
Set type: small molecule
Association: kinase-small molecule associations by percent inhibition of kinase by small molecule
Measurement: chemical bioactivity

Genes (17):
TNK1, DCLK2, ULK2, DCLK1, TAOK3, FRK, ULK1, TNK2, TAOK1, FGFR4, NUAK1, ROS1, PTK6, STK33, SBK1, GAK, PLK1

Gene list: XMD8-85
